# lpa2

Organism: Homo sapiens
Source: Harmonizome dataset GeneRIF Biological Term Annotations
Set type: biological term
Association: gene-biological term associations from literature-supported statements describing functions of genes
Measurement: association by literature curation

Genes (9):
- LPAR1 (lysophosphatidic acid receptor 1)
- LPAR2 (lysophosphatidic acid receptor 2)
- LPAR3 (lysophosphatidic acid receptor 3)
- LPAR6 (lysophosphatidic acid receptor 6)
- MAGI3 (membrane associated guanylate kinase, WW and PDZ domain containing 3)
- NHERF2 (NHERF family PDZ scaffold protein 2)
- PTGS2 (prostaglandin-endoperoxide synthase 2)
- RHOA (ras homolog family member A)
- TRIP6 (thyroid hormone receptor interactor 6)
